gga-miR-6666-3p
Gallus gallus, miRDB v6.0

Method: targets predicted by MirTarget, scored from 50 to 100; a score above 80 is most likely real

Predicted targets, score 80 to 90 (3):
CYP2C23a, FCN3, INO80B

Predicted targets, score 90 to 100 (1):
LUC7L2

Transcript models since retired from RefSeq, score 80 or more (1):
XM_015281197
